Disease: tauopathy
Species: Caenorhabditis elegans
Database: Alliance of Genome Resources disease annotations
Description: A neurodegenerative disease that has material basis in the pathological aggregation of tau protein in so-called neurofibrillary tangles (NFT) in the human brain.
Identifier: DOID:680
Synonyms: tauopathies
Parent terms: is a neurodegenerative disease
Child terms with annotated genes: Alzheimer's disease (353); progressive supranuclear palsy (4)
Further genes annotated only to more specific terms: 352
Evidence codes: IEA electronic annotation; IMP mutant phenotype

Associated genes (16):
- cdk-1 (Cyclin-dependent kinase 1): implicated via orthology, IEA based on Cdk1 (Dme)
- snr-2 (putative small nuclear ribonucleoprotein-associated protein B): implicated via orthology, IEA based on SmB (Dme)
- T19C3.4 (HVA22/TB2/DP1 family protein): implicated via orthology, IEA based on ReepA (Dme)
- apl-1 (Amyloid-beta-like protein): implicated via orthology, IEA based on APP (Hsa)
- cya-1 (G2/mitotic-specific cyclin-A1): implicated via orthology, IEA based on CycA (Dme)
- unc-34 (VASP tetramerization domain-containing protein;VASP_tetra domain-containing protein;WH1 domain-containing protein): implicated, IMP (e566) PMID:17576746
- cki-1 (Cyclin-dependent kinase inhibitor 1): implicated via orthology, IEA based on dap (Dme)
- epac-1 (Rap guanine nucleotide exchange factor 1): implicated via orthology, IEA based on RAPGEF3 (Hsa)
- trak-1 (HAP1 N-terminal domain-containing protein): implicated via orthology, IEA based on milt (Dme)
- vab-10 (Calponin-homology (CH) domain-containing protein;GAR domain-containing protein;Microtubule-actin cross-linking factor 1;Nesprin-1;Spectrin beta chain): implicated via orthology, IEA based on shot (Dme)
- ptl-1 (Microtubule-associated protein): implicated, IMP (ok621) PMID:23525010; IMP (tm543) PMID:23525010 | implicated via orthology, IEA based on Mapt (Rno), tau (Dme)
- cki-2 (Cyclin-dependent kinase inhibitor domain-containing protein): implicated via orthology, IEA based on dap (Dme)
- sut-1 (SUppressor of Tau pathology): implicated, IMP PMID:17576746
- pdfr-1 (Calcitonin receptor-like protein 1): implicated via orthology, IEA based on Pdfr (Dme)
- cdap-2 (SH3 domain-containing protein): implicated via orthology, IEA based on cindr (Dme)
- lin-35 (Retinoblastoma-like protein homolog lin-35): implicated via orthology, IEA based on Rbf (Dme)
